Organism: Rattus norvegicus
Source: miEAA, GO Annotations indirect mature

microRNAs (1):
- rno-miR-208b-3p

microRNA set: PML body organization (GO:0030578)
